Organism: Homo sapiens
Source: LncTarD

Positively regulated targets (30):
- CCL18 (C-C motif chemokine ligand 18): Melanoma, ceRNA(miR-205), cell proliferation(+);cell metastasis(+); PMID 30257602
- CCNB1 (cyclin B1): Cervical cancer, ceRNA(miR-183), cell proliferation(+);cell invasion(+);cell migration(+);cell growth(+);apoptosis process(-); PMID 31605132
- RAP1A (RAP1A, member of RAS oncogene family): Prostate cancer, ceRNA(miR-101), cell proliferation(+);cell migration(+);cell invasion(+);apoptosis process(-); PMID 32182086
- IRS1 (insulin receptor substrate 1): Pancreatic cancer, ceRNA(miR-384), cell proliferation(+);cell metastasis(+); PMID 28940804
- FOXM1 (forkhead box M1): Pneumonia, inflammatory response(+); PMID 29864958
- MAPK1 (mitogen-activated protein kinase 1): Hepatocellular carcinoma, ceRNA(miR-217), cell proliferation(+);cell migration(+);cell invasion(+); PMID 30246921
- POU2F1 (POU class 2 homeobox 1): Hepatocellular carcinoma, ceRNA(miR-539-5p), cell proliferation(+);cell migration(+);cell invasion(+);cell metastasis(+); PMID 32252678
- BBC3 (BCL2 binding component 3): Cervical cancer, transcriptional regulation, cell proliferation(+);cell growth(+);cancer progression(+); PMID 31202167
- CTNNB1 (catenin beta 1): Breast cancer, cell proliferation(+);cell migration(+);cell invasion(+);Wnt/beta-catenin signaling pathway(+);tumor growth(+); Colorectal cancer, ceRNA(miR-181a-5p), chemoresistance(+);cell proliferation(+); PMID 28469804, 28086904
- PAK5 (p21 (RAC1) activated kinase 5): Malignant glioma, ceRNA(miR-186), oncogenic role(+);tumor malignant transformation(+); PMID 26231038
- Caspase3: Hepatocellular carcinoma, cell proliferation(+);cell migration(+);cell invasion(+);cell metastasis(+); PMID 32252678
- BAX (BCL2 associated X, apoptosis regulator): Hepatocellular carcinoma, cell proliferation(+);cell migration(+);cell invasion(+);cell metastasis(+); PMID 32252678
- MYC (MYC proto-oncogene, bHLH transcription factor): Breast cancer, cell proliferation(+);cell migration(+);cell invasion(+);Wnt/beta-catenin signaling pathway(+);tumor growth(+); PMID 28469804
- E2F3 (E2F transcription factor 3): Gastric cancer, ceRNA(miR-45), cell proliferation(+); PMID 28490034
- NASP (nuclear autoantigenic sperm protein): Hepatocellular carcinoma, ceRNA(miR-29c-3p), prognosis; PMID 34633056
- TCF7L2 (transcription factor 7 like 2): Colorectal cancer, ceRNA(miR-217), WNT/beta-catenin signaling pathway(+);cell proliferation(+);cell migration(+);cell invasion(+); PMID 28472810
- IRX5 (iroquois homeobox 5): Hepatocellular carcinoma, ceRNA(miR-136-5p), oncogenic role(+); PMID 30423553
- NOTCH1 (notch receptor 1): Osteosarcoma, cell proliferation(+);cell invasion(+);cell migration(+);epithelial to mesenchymal transition(+); PMID 29246789
- XIAP (X-linked inhibitor of apoptosis): Malignant glioma, ceRNA(miR-186), oncogenic role(+);tumor malignant transformation(+); PMID 26231038
- CCND1 (cyclin D1): Breast cancer, cell proliferation(+);cell migration(+);cell invasion(+);Wnt/beta-catenin signaling pathway(+);tumor growth(+); PMID 28469804
- TCF4 (transcription factor 4): Colorectal cancer, ceRNA(miR-181a-5p), chemoresistance(+);cell proliferation(+); PMID 28086904
- AKT1 (AKT serine/threonine kinase 1): Cervical cancer, cell proliferation(+);apoptosis process(-); PMID 30334449
- CDK6 (cyclin dependent kinase 6): Hepatocellular carcinoma, ceRNA(miR-33a-5p), cell proliferation(+);cell invasion(+);cell migration(+); Non-small cell lung cancer, ceRNA(miR-641), cell proliferation(+);apoptosis process(-); PMID 32621257, 30982057
- MTOR (mechanistic target of rapamycin kinase): Malignant glioma, cell growth(+);cell invasion(+); PMID 25813405, 30134946
- SIX1 (SIX homeobox 1): Hepatocellular carcinoma, ceRNA(miR-337-3p), cell proliferation(+);cell migration(+); PMID 31099050
- SMAD3 (SMAD family member 3): Abdominal aortic aneurysm, cell proliferation(-);apoptosis process(+); PMID 32240036
- MCM5 (minichromosome maintenance complex component 5): Acute myeloid leukemia, ceRNA(miR-136-5p), apoptosis process(-);cell proliferation(+); PMID 34809738
- PIK3CA (phosphatidylinositol-4,5-bisphosphate 3-kinase catalytic subunit alpha): Cervical cancer, cell proliferation(+);apoptosis process(-); PMID 30334449
- BCAT1 (branched chain amino acid transaminase 1): Hepatocellular carcinoma, ceRNA(miR-203), cell proliferation(+);cell invasion(+);cell migration(+); PMID 30230527
- PIWIL4 (piwi like RNA-mediated gene silencing 4): Malignant glioma, ceRNA(miR-384), cancer progression(+); PMID 27058823

Negatively regulated targets (13):
- BCL2 (BCL2 apoptosis regulator): Hepatocellular carcinoma, cell proliferation(+);cell migration(+);cell invasion(+);cell metastasis(+); PMID 32252678
- CASP3 (caspase 3): Medulloblastoma, cell growth(+); PMID 27383309
- CDKN1A (cyclin dependent kinase inhibitor 1A): Lung adenocarcinoma, epigenetic regulation, radioresistance(+); Colorectal cancer, histone modification, cell proliferation(+); PMID 28550688, 28796262
- DUSP5 (dual specificity phosphatase 5): Colorectal cancer, histone modification, cell proliferation(+); PMID 28796262
- miR-181a-5p: Sepsis-induced acute kidney injury<U+00A0>, cell proliferation(-);apoptosis process(+); PMID 31877497
- miR-29c-3p: Medulloblastoma, sponge, chemosensitivity(+); PMID 31753063
- miR-338-3p: Non-small cell lung cancer, sponge, cell proliferation(+);cell migration(+);cell invasion(+); PMID 30554121
- miR-384: Hepatocellular carcinoma, cell proliferation(+);cell migration(+);cell invasion(+); Tongue squamous cell carcinoma, cell proliferation(+);cell invasion(+);cell migration(+); Tongue squamous cell carcinoma, sponge, cell proliferation(+);cell invasion(+);cell migration(+); PMID 27822419, 30242873
- MIR136 (microRNA 136): Breast cancer, sponge, cell proliferation(+);cell migration(+);cell invasion(+);Wnt/beta-catenin signaling pathway(+);tumor growth(+); PMID 28469804
- MIR141 (microRNA 141): Pneumonia, sponge, cell viability(-);apoptosis process(+);inflammatory response(+); PMID 32317619
- MIR451A (microRNA 451a): Multiple myeloma, sponge, cell proliferation(+);apoptosis process(-); PMID 28276319
- PCNA (proliferating cell nuclear antigen): Medulloblastoma, cell growth(+); PMID 27383309
- TLR3 (toll like receptor 3): Sepsis-induced acute kidney injury<U+00A0>, cancer progression(+); PMID 31841203

Targets, other relation (2):
- EZH2 (enhancer of zeste 2 polycomb repressive complex 2 subunit): Lung adenocarcinoma, interact with protein, radioresistance(+); Colorectal cancer, interact with protein, cell proliferation(+); PMID 28550688, 28796262
- HNRNPUL2 (heterogeneous nuclear ribonucleoprotein U like 2): Colon cancer, interact with protein, cell proliferation(+);cell migration(+);RAS/MAPK signaling pathway(+); PMID 28594403

Regulator (lncRNA or gene): CRNDE (colorectal neoplasia differentially expressed)
